# CTP metabolic process

Organism: Schizosaccharomyces pombe
Source: Gene Ontology annotations
Aspect: biological process
Evidence codes: IBA biological aspect of ancestor

The chemical reactions and pathways involving CTP, cytidine triphosphate.

Genes annotated directly (1):
- ynd1 (apyrase): involved in, IBA

Further genes annotated to more specific terms (4):
yfh7, cts1, urk1, ndk1

Identifier: GO:0046036
Synonyms: CTP metabolism
Parent terms: is a nucleoside triphosphate metabolic process; is a pyrimidine ribonucleoside triphosphate metabolic process; is a pyrimidine ribonucleotide metabolic process
Child terms with annotated genes: CTP biosynthetic process (4)
